CRA_10656
Homo sapiens, Probes & Drugs

Targets (6):
- F10 (coagulation factor X): biochemical pActivity 5.62
- F2 (coagulation factor II, thrombin): biochemical pActivity 4.82
- PLAT (plasminogen activator, tissue type): biochemical pActivity 6.0
- PLAU (plasminogen activator, urokinase): biochemical pActivity 6.6
- PLG (plasminogen): biochemical pActivity 5.89
- PRSS1 (serine protease 1): biochemical pActivity 5.7
